Abnormal Cardiac Outflow Tract Development MP:0006126
Mus musculus, Enrichr library MGI Mammalian Phenotype Level 4 2024

Set type: genes associated with a phenotype
Resource: http://www.informatics.jax.org/

Genes (56):
Ackr3, Acvr2b, Adam19, Adgrl2, Por, Atmin, Cdh5, Cert1, Cfl1, Chd7, Cited2, Dynll1, Efna1, Elp1, Eng, Ets1, Fgf15, Flna, Fn1, Foxh1, Foxj1, Fuz, Gata3, Gja1, Hand1,
Hand2, Has2, Hif1a, Hoxa1, Hspg2, Ift172, Kcnh2, Lefty1, Tbx1, Megf8, Mrtfa, Mrtfb, Myh10, Myl7, Nfatc1, Nkx2-5, Ntrk3, Patz1, Pax3, Phc1, Pitx2, Pnn, Rdh10, Sec24b, Shroom3,
Sinhcaf, Six1, Tbx20, Tdg, Tgfb2, Wdpcp
